Regulator (lncRNA or gene): SLEAR (STAT1 regulated ILF2 complex interacting lncRNA)
Species: Homo sapiens
Database: LncTarD

Positively regulated targets (3):
- HNRNPF (heterogeneous nuclear ribonucleoprotein F): Systemic lupus erythematosus, apoptosis process(+); PMID 31930717
- ILF2 (interleukin enhancer binding factor 2): Systemic lupus erythematosus, apoptosis process(+); PMID 31930717
- TAF15 (TATA-box binding protein associated factor 15): Systemic lupus erythematosus, apoptosis process(+); PMID 31930717
